Organism: Rattus norvegicus
Source: Rat Genome Database disease ontology annotations
Evidence codes: ISO sequence orthology

Genes annotated directly (6):
- Acta2 (actin alpha 2, smooth muscle): ISO from ClinVar PMID:25741868
- Fbn1 (fibrillin 1): ISO from ClinVar PMID:11524736
- Myh11 (myosin heavy chain 11): ISO from ClinVar PMID:25637381
- Mylk (myosin light chain kinase): ISO from ClinVar PMID:25637381
- Smad3 (SMAD family member 3): ISO from ClinVar PMID:25741868
- Tgfbr2 (transforming growth factor, beta receptor 2): ISO from ClinVar PMID:21270064

Disease: Familial Thoracic Aortic Aneurysm 1
Identifier: DOID:9008615
Synonyms: AAT1; Annuloaortic Ectasia; CONGENITAL ANEURYSM OF ASCENDING AORTA; FAA1; Familial Aortic Aneurysm; Familial Aortic Dissection
Parent terms: is a thoracic aortic aneurysm
